INPP5F (Homo sapiens): relations recorded in curated interaction databases

INPP5F interacts with HDAC1 (BioGRID) [PMID 34709266]; KDM1A (BioGRID) [PMID 34709266]; LAMP1 (BioGRID) [PMID 34079125]; LAMP2 (BioGRID) [PMID 34079125]; LAMP3 (BioGRID) [PMID 34079125]; LAMTOR1 (BioGRID) [PMID 34079125]; LAMTOR5 (BioGRID) [PMID 33961781]; MYCN (BioGRID) [PMID 35013218]; NUDCD2 (BioGRID) [PMID 32665550]; PFN1 (BioGRID) [PMID 34079125]; PHF21A (BioGRID) [PMID 34709266]; PRKN (BioGRID) [PMID 35256949]; RAB11A (BioGRID) [PMID 34079125, 37232246]; RAB2A (BioGRID) [PMID 34079125]; RAB35 (BioGRID) [PMID 34079125]; RAB3B (BioGRID) [PMID 34079125]; RAB4A (BioGRID) [PMID 34079125]; RAB5A (BioGRID) [PMID 34079125]; RAB5C (BioGRID) [PMID 34079125]; RAB9A (BioGRID) [PMID 34079125]; RFFL (BioGRID) [PMID 30659120]; RHOH (BioGRID) [PMID 31871319]; RHOQ (BioGRID) [PMID 31871319]; SFN (IntAct/BioGRID) [PMID 36931259]; SNCA (BioGRID) [PMID 36634849].
INPP5F interacts with STX7 (BioGRID) [PMID 34079125]; STYK1 (IntAct/BioGRID) [PMID 35384245]; TRIM67 (BioGRID) [PMID 36215168]; TRPV2 (IntAct) [PMID 29719613]; YWHAB (IntAct/BioGRID) [PMID 24255178, 36931259]; YWHAE (IntAct/BioGRID) [PMID 36931259]; YWHAG (IntAct/BioGRID) [PMID 36931259]; YWHAH (IntAct/BioGRID) [PMID 36931259]; YWHAQ (IntAct/BioGRID) [PMID 36931259]; YWHAZ (IntAct/BioGRID) [PMID 35271311, 36931259].